Maturity Onset Diabetes of the Young (MODY)
Homo sapiens, Enrichr library Elsevier Pathway Collection

Set type: genes taking part in a curated pathway
Resource: http://www.transgene.ru/disease-pathways/

Genes (9):
HNF4A, PAX4, PDX1, NEUROD1, HNF1B, INS, GCK, HNF1A, KLF11
